Organism: Homo sapiens
Source: Enrichr library UK Biobank GWAS v1
Set type: genes mapped to variants associated with a trait
Resource: https://www.ukbiobank.ac.uk/tag/gwas/

Genes (19):
ADGRL3, B3GALT1, C1D, CFAP300, CNKSR2, DPP10, DSC1, FOXK2, GALNTL6, JHY, MAF, MRPL39, PATZ1, POPDC2, SDK1, ST7L, STT3B, TACC2, TENM3

Set: Carbohydrate intake 100005 raw
